positive regulation of I-kappaB kinase/NF-kappaB signaling
Homo sapiens, miEAA, miRPathDB GO Biological process mature

microRNAs (11):
- hsa-miR-145-5p
- hsa-miR-146a-5p
- hsa-miR-146b-5p
- hsa-miR-155-5p
- hsa-miR-200c-3p
- hsa-miR-21-5p
- hsa-miR-3162-3p
- hsa-miR-34a-5p
- hsa-miR-3659
- hsa-miR-451a
- hsa-miR-892b
